Organism: Mus musculus
Source: miEAA, GO Annotations indirect mature

microRNAs (602):
mmu-miR-363-5p mmu-miR-539-3p mmu-miR-690 mmu-miR-125b-2-3p mmu-miR-802-5p mmu-miR-7026-5p mmu-miR-3968 mmu-miR-466n-3p mmu-miR-3078-5p mmu-miR-449a-5p mmu-miR-669e-5p mmu-miR-1954 mmu-miR-490-5p mmu-miR-709 mmu-miR-291b-3p mmu-miR-669h-3p mmu-miR-1897-5p mmu-miR-675-3p mmu-miR-5133 mmu-miR-34c-5p mmu-miR-3969 mmu-miR-199a-5p mmu-miR-547-3p mmu-miR-29b-1-5p mmu-miR-297c-5p
mmu-miR-24-3p mmu-miR-188-5p mmu-miR-331-3p mmu-miR-1960 mmu-miR-6901-3p mmu-miR-717 mmu-let-7c-5p mmu-miR-133a-5p mmu-miR-3102-3p mmu-miR-497b mmu-miR-377-3p mmu-miR-470-5p mmu-miR-669a-3p mmu-miR-3100-3p mmu-miR-448-3p mmu-miR-22-3p mmu-miR-92b-3p mmu-miR-211-5p mmu-miR-216a-5p mmu-miR-466q mmu-miR-409-5p mmu-miR-468-3p mmu-miR-1b-5p mmu-miR-202-3p mmu-miR-7025-5p
mmu-miR-494-3p mmu-miR-1929-5p mmu-miR-691 mmu-miR-758-3p mmu-miR-466h-5p mmu-miR-3475-3p mmu-miR-3098-3p mmu-miR-466k mmu-miR-291a-3p mmu-miR-5113 mmu-miR-673-3p mmu-miR-541-5p mmu-miR-1298-5p mmu-miR-7578 mmu-miR-875-3p mmu-let-7b-5p mmu-miR-325-3p mmu-miR-7217-5p mmu-miR-376c-3p mmu-miR-296-5p mmu-miR-1931 mmu-miR-3065-5p mmu-miR-3089-3p mmu-miR-767 mmu-miR-465c-5p
mmu-miR-485-5p mmu-miR-185-5p mmu-miR-3074-1-3p mmu-miR-183-5p mmu-miR-1896 mmu-miR-669c-3p mmu-miR-216b-5p mmu-miR-409-3p mmu-miR-471-5p mmu-miR-704 mmu-miR-695 mmu-miR-93-5p mmu-miR-669b-5p mmu-miR-706 mmu-miR-687 mmu-miR-511-5p mmu-miR-3064-5p mmu-miR-5129-5p mmu-miR-3077-3p mmu-miR-290a-5p mmu-miR-491-5p mmu-miR-1962 mmu-miR-466b-5p mmu-miR-883b-3p mmu-miR-350-3p
mmu-miR-1942 mmu-miR-674-5p mmu-miR-664-3p mmu-miR-1936 mmu-miR-486a-5p mmu-let-7d-5p mmu-miR-3967 mmu-miR-7220-5p mmu-miR-301a-3p mmu-miR-669m-3p mmu-miR-3961 mmu-miR-1961 mmu-miR-3105-3p mmu-miR-132-3p mmu-miR-30e-5p mmu-miR-489-3p mmu-miR-669f-3p mmu-miR-192-5p mmu-miR-1967 mmu-miR-669p-5p mmu-miR-25-3p mmu-miR-3102-5p mmu-miR-669d-5p mmu-miR-224-5p mmu-miR-881-3p
mmu-miR-148b-3p mmu-miR-96-5p mmu-miR-466d-5p mmu-miR-499-5p mmu-miR-669f-5p mmu-miR-3082-5p mmu-miR-374b-5p mmu-miR-3083-5p mmu-miR-5101 mmu-miR-30d-5p mmu-miR-330-5p mmu-miR-466c-3p mmu-miR-27a-5p mmu-miR-181d-5p mmu-miR-599 mmu-miR-1928 mmu-miR-137-3p mmu-miR-26a-5p mmu-miR-380-3p mmu-miR-3062-5p mmu-miR-465b-5p mmu-miR-466i-5p mmu-miR-3093-5p mmu-miR-362-5p mmu-miR-7233-3p
mmu-miR-146b-5p mmu-miR-339-5p mmu-let-7i-5p mmu-miR-297a-5p mmu-miR-598-3p mmu-miR-1983 mmu-miR-448-5p mmu-miR-3965 mmu-miR-5121 mmu-miR-3057-3p mmu-miR-188-3p mmu-miR-291b-5p mmu-miR-1949 mmu-miR-30b-5p mmu-miR-764-3p mmu-miR-298-5p mmu-miR-29c-3p mmu-miR-672-3p mmu-miR-23b-3p mmu-miR-370-3p mmu-miR-6940-3p mmu-miR-1199-5p mmu-miR-592-5p mmu-miR-210-3p mmu-miR-146a-5p
mmu-miR-876-5p mmu-miR-28b mmu-miR-326-3p mmu-miR-677-5p mmu-miR-190a-5p mmu-miR-6998-3p mmu-miR-294-3p mmu-miR-3093-3p mmu-miR-466j mmu-miR-1907 mmu-miR-3069-3p mmu-miR-466a-3p mmu-miR-338-5p mmu-miR-466e-5p mmu-miR-672-5p mmu-miR-883b-5p mmu-miR-3110-5p mmu-miR-3473d mmu-miR-222-3p mmu-miR-684 mmu-miR-374c-5p mmu-miR-124-5p mmu-miR-101a-3p mmu-miR-3091-3p mmu-miR-17-3p
mmu-miR-669i mmu-miR-743b-5p mmu-miR-92a-3p mmu-miR-1839-5p mmu-miR-760-3p mmu-miR-1192 mmu-miR-1249-3p mmu-miR-1892 mmu-miR-200b-3p mmu-miR-3085-3p mmu-miR-107-3p mmu-miR-106a-5p mmu-miR-451a mmu-miR-3971 mmu-miR-15b-5p mmu-miR-466n-5p mmu-miR-342-3p mmu-miR-877-5p mmu-miR-300-3p mmu-miR-3098-5p mmu-miR-5125 mmu-miR-450b-5p mmu-miR-145a-5p mmu-miR-1897-3p mmu-miR-320-3p
mmu-miR-539-5p mmu-miR-135a-5p mmu-miR-703 mmu-miR-5107-5p mmu-miR-133b-3p mmu-miR-6951-5p mmu-miR-328-3p mmu-miR-143-5p mmu-miR-770-5p mmu-miR-1906 mmu-miR-181b-5p mmu-miR-181a-5p mmu-miR-1188-5p mmu-miR-1941-3p mmu-miR-653-5p mmu-miR-712-5p mmu-miR-421-3p mmu-miR-1a-3p mmu-miR-208a-3p mmu-miR-125a-5p mmu-miR-6927-3p mmu-miR-295-3p mmu-miR-466p-3p mmu-miR-3474 mmu-miR-425-5p
mmu-miR-34b-3p mmu-miR-201-5p mmu-miR-221-3p mmu-miR-1948-3p mmu-miR-323-3p mmu-miR-381-3p mmu-miR-669h-5p mmu-miR-450b-3p mmu-miR-3057-5p mmu-miR-1251-5p mmu-miR-208b-3p mmu-miR-467e-5p mmu-miR-669k-3p mmu-miR-761 mmu-miR-139-5p mmu-miR-128-3p mmu-miR-142a-3p mmu-miR-5132-5p mmu-miR-218-5p mmu-miR-590-3p mmu-miR-136-5p mmu-miR-7648-5p mmu-miR-1927 mmu-miR-1191a mmu-miR-3100-5p
mmu-miR-199a-3p mmu-miR-1843a-5p mmu-miR-410-3p mmu-miR-1953 mmu-miR-10a-3p mmu-miR-344b-3p mmu-miR-369-3p mmu-miR-666-5p mmu-miR-142a-5p mmu-miR-871-5p mmu-miR-5127 mmu-miR-1264-3p mmu-miR-191-5p mmu-miR-465c-3p mmu-miR-344d-3p mmu-miR-3618-3p mmu-miR-129-1-3p mmu-miR-466b-3p mmu-miR-1956 mmu-miR-412-3p mmu-miR-5126 mmu-miR-10a-5p mmu-miR-876-3p mmu-miR-5626-3p mmu-miR-27b-3p
mmu-miR-3084-3p mmu-miR-206-3p mmu-miR-9-5p mmu-miR-130b-3p mmu-miR-466e-3p mmu-miR-335-3p mmu-miR-322-5p mmu-miR-3059-5p mmu-miR-503-5p mmu-miR-34a-5p mmu-miR-875-5p mmu-miR-2183 mmu-miR-743a-3p mmu-miR-467h mmu-miR-335-5p mmu-miR-214-3p mmu-miR-29a-3p mmu-miR-3470a mmu-miR-323-5p mmu-miR-202-5p mmu-miR-337-3p mmu-miR-744-5p mmu-miR-18a-5p mmu-miR-1970 mmu-miR-30a-5p
mmu-miR-3069-5p mmu-miR-429-3p mmu-miR-654-5p mmu-miR-1187 mmu-miR-466f-3p mmu-miR-30c-5p mmu-miR-127-3p mmu-miR-23b-5p mmu-miR-324-3p mmu-miR-5098 mmu-miR-3067-5p mmu-miR-466i-3p mmu-miR-125a-3p mmu-miR-1952 mmu-miR-3572-3p mmu-miR-5119 mmu-miR-361-5p mmu-miR-101b-3p mmu-miR-200c-3p mmu-miR-465b-3p mmu-miR-669a-5p mmu-miR-139-3p mmu-miR-3103-3p mmu-miR-3471 mmu-miR-668-3p
mmu-miR-134-5p mmu-miR-126a-3p mmu-miR-140-3p mmu-miR-467b-5p mmu-miR-484 mmu-let-7e-5p mmu-miR-670-5p mmu-miR-143-3p mmu-miR-465a-5p mmu-miR-129-5p mmu-miR-3061-3p mmu-miR-129-2-3p mmu-miR-3064-3p mmu-miR-1258-5p mmu-miR-466m-3p mmu-miR-32-5p mmu-miR-466o-3p mmu-miR-7042-3p mmu-miR-3101-5p mmu-miR-362-3p mmu-miR-329-3p mmu-miR-34a-3p mmu-miR-3097-3p mmu-miR-760-5p mmu-miR-5120
mmu-miR-130a-3p mmu-miR-721 mmu-miR-217-5p mmu-miR-3082-3p mmu-miR-686 mmu-miR-671-3p mmu-miR-215-5p mmu-miR-692 mmu-miR-3063-3p mmu-miR-103-3p mmu-miR-466p-5p mmu-miR-471-3p mmu-miR-452-3p mmu-miR-375-3p mmu-miR-3473a mmu-miR-105 mmu-miR-1941-5p mmu-miR-1933-3p mmu-miR-1969 mmu-miR-466d-3p mmu-miR-705 mmu-miR-3091-5p mmu-miR-106b-5p mmu-miR-544-3p mmu-miR-34b-5p
mmu-miR-3473b mmu-miR-10b-5p mmu-miR-182-5p mmu-miR-669o-5p mmu-miR-568 mmu-miR-294-5p mmu-miR-883a-5p mmu-miR-205-5p mmu-miR-141-3p mmu-miR-1894-5p mmu-miR-543-3p mmu-miR-153-3p mmu-miR-669c-5p mmu-miR-1912-3p mmu-miR-181c-5p mmu-miR-488-3p mmu-miR-495-3p mmu-miR-3086-5p mmu-miR-3963 mmu-miR-344f-3p mmu-miR-5135 mmu-miR-384-3p mmu-miR-542-3p mmu-miR-3076-5p mmu-miR-3087-3p
mmu-miR-574-5p mmu-miR-3473c mmu-miR-344g-3p mmu-miR-324-5p mmu-miR-582-5p mmu-miR-26b-5p mmu-miR-1981-5p mmu-miR-21a-5p mmu-miR-540-3p mmu-miR-181c-3p mmu-miR-31-5p mmu-miR-669g mmu-miR-466h-3p mmu-miR-301b-3p mmu-miR-466m-5p mmu-miR-29b-3p mmu-miR-693-3p mmu-miR-694 mmu-miR-23a-3p mmu-miR-615-5p mmu-miR-501-5p mmu-miR-770-3p mmu-miR-466o-5p mmu-miR-367-3p mmu-miR-1197-3p
mmu-miR-15a-5p mmu-miR-3109-3p mmu-miR-24-2-5p mmu-miR-7018-5p mmu-miR-3089-5p mmu-miR-879-5p mmu-miR-295-5p mmu-miR-434-3p mmu-miR-804 mmu-miR-467g mmu-miR-207 mmu-miR-742-3p mmu-miR-7035-3p mmu-miR-223-3p mmu-miR-363-3p mmu-miR-615-3p mmu-miR-98-5p mmu-miR-302d-3p mmu-miR-449b mmu-miR-1195 mmu-miR-24-1-5p mmu-miR-3090-3p mmu-miR-3112-5p mmu-miR-376b-3p mmu-miR-546
mmu-miR-3061-5p mmu-miR-208a-5p mmu-miR-504-5p mmu-miR-146a-3p mmu-miR-138-5p mmu-miR-466g mmu-miR-144-3p mmu-miR-511-3p mmu-miR-122-5p mmu-miR-340-5p mmu-miR-7685-5p mmu-miR-3095-5p mmu-miR-741-3p mmu-miR-346-5p mmu-miR-882 mmu-miR-33-5p mmu-miR-466f mmu-miR-133a-3p mmu-miR-195a-5p mmu-miR-3097-5p mmu-miR-490-3p mmu-miR-17-5p mmu-miR-5130 mmu-miR-3074-5p mmu-miR-302b-3p
mmu-miR-3106-5p mmu-miR-683 mmu-miR-743b-3p mmu-miR-150-5p mmu-miR-466c-5p mmu-miR-1903 mmu-miR-338-3p mmu-miR-3108-5p mmu-miR-465a-3p mmu-miR-669l-5p mmu-miR-698-3p mmu-miR-466l-3p mmu-miR-140-5p mmu-miR-467f mmu-miR-3095-3p mmu-miR-669o-3p mmu-miR-2861 mmu-miR-1971 mmu-miR-124-3p mmu-miR-126a-5p mmu-miR-5046 mmu-miR-3092-3p mmu-miR-669n mmu-let-7g-5p mmu-miR-1194
mmu-miR-302a-3p mmu-miR-544-5p mmu-miR-669j mmu-miR-1193-3p mmu-miR-1943-5p mmu-miR-20b-5p mmu-miR-673-5p mmu-miR-292a-5p mmu-miR-200a-3p mmu-miR-148a-3p mmu-miR-291a-5p mmu-miR-1946a mmu-miR-19b-3p mmu-miR-1955-3p mmu-miR-3086-3p mmu-miR-3079-3p mmu-miR-149-5p mmu-miR-125b-1-3p mmu-miR-203-3p mmu-miR-297b-3p mmu-miR-20a-5p mmu-miR-155-3p mmu-miR-28c mmu-miR-669a-3-3p mmu-miR-466a-5p
mmu-miR-5110 mmu-miR-297b-5p mmu-miR-452-5p mmu-miR-1190 mmu-miR-351-5p mmu-miR-590-5p mmu-miR-5114 mmu-miR-654-3p mmu-miR-384-5p mmu-miR-3113-5p mmu-miR-7a-5p mmu-miR-7013-3p mmu-miR-343 mmu-miR-331-5p mmu-miR-431-5p mmu-miR-27a-3p mmu-miR-883a-3p mmu-miR-186-5p mmu-miR-455-3p mmu-miR-1958 mmu-let-7f-5p mmu-miR-344f-5p mmu-miR-219a-5p mmu-miR-497a-5p mmu-miR-880-3p
mmu-miR-5106 mmu-miR-378a-3p mmu-miR-3470b mmu-miR-1955-5p mmu-miR-1950 mmu-miR-152-3p mmu-miR-1198-5p mmu-miR-6945-3p mmu-miR-759 mmu-miR-669m-5p mmu-miR-125b-5p mmu-miR-3071-5p mmu-miR-449c-5p mmu-miR-344e-3p mmu-miR-327 mmu-miR-16-5p mmu-miR-665-3p mmu-miR-135a-2-3p mmu-miR-532-5p mmu-miR-155-5p mmu-miR-493-3p mmu-miR-212-3p mmu-miR-7b-5p mmu-let-7a-5p mmu-miR-466l-5p
mmu-miR-18b-5p mmu-miR-204-5p

microRNA set: RNA polymerase II cis-regulatory region sequence-specific DNA binding (GO:0000978)
